GO term: wound healing, spreading of cells
Species: Xenopus tropicalis
Database: Gene Ontology annotations
Description: The migration of a cell along or through a wound gap that contributes to the reestablishment of a continuous surface.
Identifier: GO:0044319
Synonyms: cell migration involved in wound healing epiboly
Parent terms: is a cell migration; part of epiboly involved in wound healing
Child terms with annotated genes: wound healing, spreading of epidermal cells (1)
Aspect: biological process
Evidence codes: ISS sequence or structural similarity

Genes annotated directly (3):
- rhoa.2 (ras homolog gene family, member A, gene 2): acts upstream of or within, ISS
- rhoc (ras homolog family member C): acts upstream of or within, ISS
- rhoa (ras homolog family member A): acts upstream of or within, ISS

Further genes annotated to more specific terms (1):
arhgap24
